Quebec platelet disorder
Homo sapiens, Orphanet rare diseases and associated genes

A rare platelet granule disorder characterized by moderate to severe bleeding after trauma, surgery or obstetric interventions, frequent ecchymoses, mucocutaneous bleeding and muscle and joint bleeds.

Identifier: ORPHA:220436
Parent terms: is a Alpha granule disease

Associated genes (1):
- PLAU (plasminogen activator, urokinase): disease-causing germline mutation(s), PMID:20007542
